Organism: Homo sapiens
Source: Harmonizome dataset CCLE Cell Line Proteomics
Set type: cell line
Association: gene-cell line associations by differential expression of genes across cell lines
Measurement: protein expression by mass spectrometry

Genes (325):
PSMG2, DPM1, NLRP6, CDK6, SLC25A31, PIK3CB, OAT, HLA-C, FCHO1, LPCAT1, HPCAL1, RUFY2, LRG1, TIMM29, SCPEP1, SAXO6, PHLPP1, AAGAB, HOXB9, TSEN54, AACS, SELENON, NUP62, ZNF770, CMAS,
SUN2, SLC16A3, ZNF316, CCDC57, CEP295, PIK3C2B, STXBP1, PCMT1, TMEM208, STAT5A, TMED3, ETFA, UNC119, FASTKD1, ACE, ZBTB38, ALB, ECPAS, ARCN1, MYO5C, LEMD3, POC1B-GALNT4, CNTN1, ACTMAP, C19orf33,
VILL, FURIN, SNAP23, TGFBRAP1, ACTN4, HPSE, SNX11, NSD3, APOL2, COX20, ALG6, NLRP2, EIF1AD, IL1RN, BCL2L12, NDUFA10, OMA1, MPZL2, STOM, CDH6, KAT5, CS, RAPH1, KIF4A, MMS19,
ULBP2, HADHA, CYBRD1, KRT80, SELENBP1, NDOR1, ARPIN, ORC1, GPNMB, WFS1, ZC3H4, HEATR3, CDC27, AP2B1, TFG, EPS8, STARD13, FUCA2, KSR1, USP1, DHX15, CMIP, ABHD16A, GTPBP8, EML3,
DPY19L3, AGPS, ATE1, ATP13A1, RAD51AP1, POF1B, RELL1, USP24, TSLIG1, PSME2, ATAD1, DYNLL2, FTO, TPP2, SF3A2, SNTB2, TMED1, PAPSS2, FABP6, ZBTB3, NCAPD3, BPTF, CSRP2, NEFL, CYB5R2,
ELF3, CD2BP2, ADCY3, RPL37A, C5orf22, ATP5IF1, TEAD4, NMT1, DXO, HPS4, EHD4, DNAJB6, LIG1, TPM4, GMPPA, GCN1, SPATS2, SZT2, APOM, LIAT1, PTAR1, TGFBR1, ARGLU1, GPX4, TRAF2,
CCDC86, MRPS7, BABAM2, BZW2, BCKDHA, STX6, FAM177A1, CLPTM1, DAD1, MTARC1, NPNT, TSPAN31, NIPBL, RBKS, SBNO1, CNRIP1, COX7A2L, COX6C, ASCC3, SUPT6H, PRKACB, ADAMTS1, C2orf68, SEMA4B, ESCO2,
DNAJC14, HDDC3, ACTR8, TTC21B, TBL3, SSRP1, NSMCE3, VRK2, HTRA2, BIRC5, FHL2, HRAS, SYNPO2, GARS1, NOL9, NOL10, LIMA1, SDF4, FKBP8, MRPS31, TICAM2, NHS, CDK19, SCARB2, SRPX,
DUS3L, ANK2, DYSF, TST, MRPS30, VIL1, AGO1, SUPT5H, PDHA1, BMP1, ATF3, GSK3B, MINDY1, GPT2, ADGRF1, UBR7, TP53INP2, MAGT1, ZNF706, MAD2L1BP, TAOK3, TECPR2, MTAP, MBTPS1, FAM221A,
HSH2D, YWHAB, CDR2L, SMARCAL1, DENND11, TSPAN3, NEU1, VPS26B, ST3GAL4, FZD7, PITPNB, AEBP2, UBXN1, ARHGEF28, HBS1L, RARS2, TOP3A, WDR54, DNMT1, RP9, VIPAS39, CAPN1, TMEM168, HSPA2, PABPC1L,
POLR3G, MANEA, NDC1, GLYR1, TNS4, DTX3L, EI24, ITSN2, KIAA1143, EGLN1, ABL2, SMYD5, SEC23A, ZMYM2, ANO10, ROCK2, BAZ1A, UBE2H, TRAPPC6A, GBA2, CAVIN1, TIFA, RHPN2, CYP20A1, HLA-A,
HPDL, RPS11, GM2A, UBXN2B, STAMBPL1, PAIP1, NDUFV2, PLEK2, GPX1, FBN2, PCGF1, APEX2, SLC38A10, ATL3, CENPU, ZNHIT6, RPL7A, NFKB1, APOBR, RBM7, MICU1, GHITM, TCEAL3, ZYG11B, NMT2,
KRT6A, PSMB5, PPP1R11, KBTBD4, CYCS, IKBIP, ENGASE, SART3, CALD1, SNRPG, RHOC, ANXA4, SRSF7, FAR1, SRP54, SUGP1, TP53RK, DGKD, CRYBG3, FOXE1, S100A6, SEC61A1, SLC25A13, TERF1, SAAL1

Gene list: SKNMC_BONE
Ewing Sarcoma cell line (Cancer Cell Line Encyclopedia)
Link: https://depmap.org/portal/cell_line/SKNMC_BONE
